Organism: Homo sapiens
Source: GTRD 20.06
Method: at least one ChIP-seq meta-cluster of the factor in the promoter, -1000 to +100 bp from the transcription start site

Bound genes (9):
MIR6828, MT-RNR1, MT-TF, MT-TP, NCAM2, PRR13, RFX1, SLC66A1LP, STX6

Factor: GTF3C1 (general transcription factor IIIC subunit 1)
